sixth
Homo sapiens, Harmonizome dataset GeneRIF Biological Term Annotations

Set type: biological term
Association: gene-biological term associations from literature-supported statements describing functions of genes
Measurement: association by literature curation

Genes (18):
- AFG3L2 (AFG3 like matrix AAA peptidase subunit 2)
- AGTR1 (angiotensin II receptor type 1)
- APP (amyloid beta precursor protein)
- ATP7B (ATPase copper transporting beta)
- CFTR (CF transmembrane conductance regulator)
- FPR2 (formyl peptide receptor 2)
- GTF3C1 (general transcription factor IIIC subunit 1)
- H19 (H19 imprinted maternally expressed transcript)
- IFIH1 (interferon induced with helicase C domain 1)
- IGF2 (insulin like growth factor 2)
- KCNG4 (potassium voltage-gated channel modifier subfamily G member 4)
- L1CAM (L1 cell adhesion molecule)
- LACRT (lacritin)
- LTB4R (leukotriene B4 receptor)
- PRPF6 (pre-mRNA processing factor 6)
- RAET1L (retinoic acid early transcript 1L)
- RELN (reelin)
- TMEM67 (transmembrane protein 67)
